Organism: Drosophila melanogaster
Source: Alliance of Genome Resources disease annotations
Evidence codes: IEA electronic annotation

Associated genes (1):
- dnk (deoxyribonucleoside kinase): implicated via orthology, IEA based on TK2 (Hsa)

Disease: autosomal recessive progressive external ophthalmoplegia with mitochondrial DNA deletions 3
A chronic progressive external ophthalmoplegia that has material basis in homozygous or compound heterozygous mutation in TK2 on chromosome 16q21.
Identifier: DOID:0111523
Synonyms: PEOB3; progressive external ophthalmoplegia, autosomal recessive 3
Parent terms: is a Progressive External Ophthalmoplegia with Mitochondrial DNA Deletions, Autosomal Recessive
